Usher syndrome
Xenopus tropicalis, Alliance of Genome Resources disease annotations

A syndrome characterized by a combination of hearing loss and visual impairment.

Identifier: DOID:0050439
Synonyms: dystrophia retinae pigmentosa dysostosis syndrome; Graefe Usher syndrome; Hallgren syndrome; retinitis pigmentosa and congenital deafness; Usher's syndrome
Parent terms: is a autosomal recessive disease; is a sensorineural hearing loss; is a retinitis pigmentosa; is a syndrome; is a Deaf-Blind Disorders
Child terms with annotated genes: Usher syndrome type 1 (7); Usher syndrome type 2 (4); Usher syndrome type 3 (3)
Evidence codes: IEA electronic annotation

Associated genes (3):
- ush1c (USH1 protein network component harmonin): implicated via orthology, IEA based on USH1C (Hsa), ush1c (Dre)
- arsg (arylsulfatase G): implicated via orthology, IEA based on ARSG (Hsa)
- clrn1 (clarin 1): implicated via orthology, IEA based on clrn1 (Dre)

Further genes annotated to more specific terms (12):
pcdh15, whrn, pdzd7, slc4a7, hars1, hars2, espn, adgrv1, myo7a, ush1g, cdh23, cib2
